GO term: catalytic activity
Species: Xenopus laevis
Database: Gene Ontology annotations
Description: Catalysis of a biochemical reaction at physiological temperatures. In biologically catalyzed reactions, the reactants are known as substrates, and the catalysts are naturally occurring macromolecular substances known as enzymes. Enzymes possess specific binding sites for substrates, and are usually composed wholly or largely of protein, but RNA that has catalytic activity (ribozyme) is often also regarded as enzymatic.
Identifier: GO:0003824
Synonyms: enzyme activity
Parent terms: is a molecular_function
Child terms with annotated genes: cyclase activity (20); oxidoreductase activity (665); transferase activity (2361); hydrolase activity (2182); lyase activity (183); isomerase activity (358); ligase activity (155); demethylase activity (31); peptidoglycan muralytic activity (4); catalytic activity, acting on a protein (2378); catalytic activity, acting on a nucleic acid (516); deacylase activity (50); non-ribosomal peptide synthetase activity (1)
Aspect: molecular function
Further genes annotated only to more specific terms: 5562
Evidence codes: IEA electronic annotation

Genes annotated directly: enables, IEA (231):
aadac.L, aadac.S, aadacl4.S, abhd8.L, acly.L, acly.S, acsf2.L, acsf2.S, adsl.L, agps.L, aldh18a1.L, aldh1l1.L, aldh1l2.L, aldh1l2.S, amacr.L, amy2a.L, amy2b.S, angel1.L, angel2.L, angel2.S, apex1.L, apex1.S, apex2.L, aptx.L, asl.L,
auh.S, azin1.L, azin2.S, bcat1.L, bcat2.L, blvrb.L, bpgm.L, bpgm.S, cdk5rap1.L, cdkal1.S, ckb.L, ckm.L, ckm.S, ckmt1b.L, ckmt1b.S, clybl.L, cnot6l.L, cnot6l.S, coasy.L, d2hgdh.S, dbh.S, degs1.L, degs1.S, degs2.L, degs3.L,
degs3.S, dnase1.L, dnase1l1.S, dnase1l2.L, dnase1l2.S, dnase1l3.L, dnase1l3.S, echdc1.L, echs1.L, eci1.L, eepd1.L, ehhadh.S, elp3.L, ephx1.L, ephx2.L, ephx3.S, ephx4.S, ercc5.L, exo1.S, fah.L, fahd1.L, fahd2a.L, fen1.L, fen1.S, fhit.L,
fhit.S, flad1.L, fntb.L, fntb.S, ftcd.L, gart.L, gatb.L, gbe1.L, gbe1.S, gclc.L, gclc.S, glrx.L, glul.L, glul.S, glull.L, glull.S, gmpr.L, gmpr2.S, got1.S, got2.L, got2.S, gphn.L, gphn.S, gstz1.L, hacl1.L,
hadha.L, hadha.S, hal.2.L, hal.2.S, hal.L, hint1.L, hint1.S, hint2.S, hmgcl.S, hmgcll1.L, htatip2.L, idi1.L, idi1.S, ilvbl, impdh1.L, impdh2.L, impdh2.S, itch.L, itch.S, ldha.L, ldha.S, ldhb.L, ldhb.S, ldhd.L, lgsn.L,
lias.S, mbd4.L, mdh1.S, mdh1b.L, mdh2.L, mdh2.S, mest.L, mmut.S, mocs1.L, moxd1.S, mpg.L, mtap.L, mtarc1.L, mtarc1.S, mthfd1.L, mthfd2.L, mthfd2l.S, mutyh.L, myo5a.S, myo5b.L, nceh1.L, nceh1.S, nmnat1.L, noct.L, noct.S,
odc1.L, odc1.S, ogg1.L, oplah.L, pam.L, pam.S, pc.L, pck2.S, pcyt1a.L, pcyt1b.S, pcyt2.L, pde12.S, pfkfb1.S, pfkfb2.L, pfkfb3.L, pfkfb3.S, pfkfb4.L, pfkfb4.S, pgam1.L, pgam1.S, pgam2.L, pgam2.S, pgghg.L, pggt1b.L, pggt1b.S,
pgs1.S, phyh.L, phyh.S, pld1.L, pld1.S, pld2.L, pld3.L, pld3.S, pld6.S, pnp.L, pnp.S, ppcdc.S, ppcs.L, ptpn13.L, qrsl1.L, rabggtb.L, rabggtb.S, rcl1.L, rcl1.S, riok1.L, riok1.S, riok2.L, riok2.S, riok3.L, riok3.S,
rngtt.S, rsad1.L, rsad2.L, rsad2.S, rtca.L, smpd3.L, smpd3.S, smpd5l.S, spo11.S, srm.L, sucla2.L, sucla2.S, suclg1.L, suclg1.S, suclg2.L, sugct.L, tat.L, tdp2.S, tigar.S, tp53rk.S, txnrd3.L, tyw1.S, uevld.L, upp1.L, upp2.L,
upp2.S, wwp1.L, wwp1.S, wwp2.L, wwp2.S, XB941699.L
